SLC13A1 (Homo sapiens): relations recorded in MSigDB transcription factor motif sets

SLC13A1 has its expression controlled by AR; CDX2; DBP; FOXA1; FOXO4; LMO2; MECOM; PBX1; PITX2; SOX5; SRY; VSX1.